regulation of gastrulation (GO:0010470)
Danio rerio, FishEnrichr library GO Biological Process GeneRIF Predicted zscore

Set type: genes predicted for the term from their co-expression with genes already linked to it

Genes (99):
- actl6a (actin like 6A)
- ajuba (ajuba LIM protein)
- akap12b (A-kinase anchoring protein 12b)
- alcamb (activated leukocyte cell adhesion molecule b)
- amotl2a (angiomotin like 2a)
- apela (apelin receptor early endogenous ligand)
- arf1 (ARF GTPase 1)
- arf5 (ADP-ribosylation factor 5)
- asb11 (ankyrin repeat and SOCS box containing 11)
- aspm (assembly factor for spindle microtubules)
- cad (carbamoyl-phosphate synthetase 2, aspartate transcarbamylase, and dihydroorotase)
- carm1 (coactivator associated arginine methyltransferase 1)
- ccnd1 (cyclin D1)
- ccne1 (cyclin E1)
- cdc25b (cell division cycle 25B)
- cdt1 (chromatin licensing and DNA replication factor 1)
- chd7 (chromodomain helicase DNA binding protein 7)
- ctcf (CCCTC-binding factor (zinc finger protein))
- ctnna1 (catenin alpha 1)
- cyp26a1 (cytochrome P450 family 26 subfamily A member 1)
- ddx27 (DEAD-box helicase 27)
- ddx39ab (DExD-box helicase 39Ab)
- dhfr (dihydrofolate reductase)
- dkc1 (dyskerin pseudouridine synthase 1)
- dld (deltaD)
- dtl (denticleless E3 ubiquitin protein ligase adapter)
- dvl2 (dishevelled segment polarity protein 2)
- eif4ebp3l (eukaryotic translation initiation factor 4E binding protein 3, like)
- elavl1a (ELAV like RNA binding protein 1a)
- ephb4b (eph receptor B4b)
- esco2 (establishment of sister chromatid cohesion N-acetyltransferase 2)
- etv4 (ETS variant transcription factor 4)
- fbl (fibrillarin rRNA 2'-O-methyltransferase)
- fgfr1a (fibroblast growth factor receptor 1a)
- foxh1 (forkhead box H1)
- fzd7a (frizzled class receptor 7a)
- gar1 (GAR1 ribonucleoprotein)
- gpc4 (glypican 4)
- gspt1l (G1 to S phase transition 1, like)
- hcfc1a (host cell factor C1a)
- hdac1 (histone deacetylase 1)
- id1 (inhibitor of DNA binding 1, HLH protein)
- igf2bp1 (insulin like growth factor 2 mRNA binding protein 1)
- lama1 (laminin subunit alpha 1)
- lamb1a (laminin subunit beta 1a)
- lbr (lamin B receptor)
- mapk14a (mitogen-activated protein kinase 14a)
- metap2b (methionyl aminopeptidase 2b)
- ncaph (non-SMC condensin I complex, subunit H)
- nipblb (NIPBL cohesin loading factor b)
- nog1 (noggin 1)
- nolc1 (nucleolar and coiled-body phosphoprotein 1)
- nucleolin (nucleolin multifunctional protein)
- panx1a (pannexin 1a)
- pard6gb (par-6 family cell polarity regulator gamma b)
- pcna (proliferating cell nuclear antigen)
- pip5k1aa (phosphatidylinositol-4-phosphate 5-kinase, type I, alpha, a)
- plrg1 (pleiotropic regulator 1)
- pou5f3 (POU domain, class 5, transcription factor 3)
- prim1 (DNA primase subunit 1)
- prpf8 (pre-mRNA processing factor 8)
- prps1a (phosphoribosyl pyrophosphate synthetase 1A)
- rac1a (Rac family small GTPase 1a)
- racgap1 (Rac GTPase activating protein 1)
- rad21a (RAD21 cohesin complex component a)
- rarab (retinoic acid receptor, alpha b)
- ror2 (receptor tyrosine kinase-like orphan receptor 2)
- ryk (receptor like tyrosine kinase)
- sae1 (SUMO1 activating enzyme subunit 1)
- sall4 (spalt-like transcription factor 4)
- selenoh (selenoprotein H)
- slc16a1b (solute carrier family 16 member 1b)
- slc43a1a (solute carrier family 43 member 1a)
- smarca4a (SWI/SNF related BAF chromatin remodeling complex subunit ATPase 4a)
- smo (smoothened, frizzled class receptor)
- snai1a (snail family zinc finger 1a)
- snu13b (SNU13 homolog, small nuclear ribonucleoprotein b (U4/U6.U5))
- sox11a (SRY-box transcription factor 11a)
- sox11b (SRY-box transcription factor 11b)
- sox19a (SRY-box transcription factor 19a)
- sox3 (SRY-box transcription factor 3)
- sp5l (Sp5 transcription factor-like)
- ssrp1a (structure specific recognition protein 1a)
- stm (starmaker)
- tbx16 (T-box transcription factor 16)
- tdgf1 (teratocarcinoma-derived growth factor 1)
- tfap2a (transcription factor AP-2 alpha)
- tor1 (torsin family 1)
- tp53 (tumor protein p53)
- ttk (ttk protein kinase)
- uhrf1 (ubiquitin-like with PHD and ring finger domains 1)
- utp25 (UTP25 small subunit processor component)
- vangl2 (VANGL planar cell polarity protein 2)
- vox (ventral homeobox)
- vrtn (vertebrae development associated)
- wee1 (WEE1 G2 checkpoint kinase)
- wnt5b (wingless-type MMTV integration site family, member 5b)
- yap1 (Yes1 associated transcriptional regulator)
- ybx1 (Y box binding protein 1)
